GO term: establishment of localization in cell
Species: Macaca mulatta
Database: Gene Ontology annotations
Description: Any process, occurring in a cell, that localizes a substance or cellular component. This may occur via movement, tethering or selective degradation.
Identifier: GO:0051649
Synonyms: establishment of localisation in cell
Parent terms: is a establishment of localization; part of cellular localization
Child terms with annotated genes: serotonin secretion by mast cell (1); histamine secretion by mast cell (2); serotonin secretion by platelet (2); platelet degranulation (5); neurotransmitter secretion (54); synaptic vesicle exocytosis (47); iron import into cell (4); insulin secretion involved in cellular response to glucose stimulus (7); synaptic vesicle recycling (42); leukocyte degranulation (21); intracellular transport (989); protein insertion into mitochondrial membrane (14); establishment of spindle localization (40); establishment of vesicle localization (72); establishment of centrosome localization (4); establishment of Golgi localization (6); substrate localization to autophagosome (3); synaptic vesicle lumen acidification (13); neurotransmitter loading into synaptic vesicle (7); neurotransmitter reuptake (12); synaptic vesicle cycle (116); microtubule plus-end directed mitotic chromosome migration (1); postsynaptic neurotransmitter receptor cycle (3); presynaptic endocytosis (38); postsynaptic endocytosis (5)
Aspect: biological process
Further genes annotated only to more specific terms: 1171
Evidence codes: IBA biological aspect of ancestor; IEA electronic annotation

Genes annotated directly (1):
- ZWINT (ZW10 interacting kinetochore protein): involved in, IBA; IEA

Genes annotated directly: involved in, IEA (8):
- BIN1 (bridging integrator 1)
- CRACR2A (calcium release activated channel regulator 2A)
- GRN (granulin precursor)
- RAB26 (RAB26, member RAS oncogene family)
- RAB44 (RAB44, member RAS oncogene family)
- SLC18A1 (solute carrier family 18 member A1)
- SLC18A2 (solute carrier family 18 member A2)
- STXBP1 (syntaxin binding protein 1)
